Organism: Homo sapiens
Source: Harmonizome dataset Tabula Sapiens Gene-Cell Associations
Set type: cell type
Association: gene-cell type associations by differential expression of gene across cell types
Measurement: gene expression by RNA-seq

Genes (100):
FCER2, STEAP1B, HLA-DQA2, HLA-DRB5, HLA-DQA1, CD72, HLA-DRB1, FOXD4L1, CDK5R1, LTA, SPIB, GPR18, HLA-DOB, CD83, ICOSLG, ORAI2, BCL11A, RHOH, CR2, LTB, COL19A1, PARP14, BIRC3, CHI3L2, CD40,
STAG3, BTN2A2, CD79A, PHACTR1, IL4R, CD79B, CD37, PAX5, TREML2, CYB561A3, RHEBL1, ASPHD2, CD22, SLC38A11, CD74, NCR3, IL16, LIMD2, BANK1, CXCR5, ST6GAL1, HLA-DRA, STK17A, SGSM3, VPREB3,
TMEM156, FCRL3, ABCB4, CD19, HVCN1, HLA-DPA1, P2RY10, HSH2D, TSPAN33, SEMA7A, MEF2C, GCSAM, ADAM28, ANGPTL6, RAC2, IL2RG, ARHGAP25, JAK3, IL21R, DTX1, SP140, CSK, PLEKHA2, SLAMF1, CORO1A,
CCR7, POU2F2, SP110, LY9, REL, ZCCHC7, SNX29, RFTN1, CD52, IRF8, SNN, CENPM, TAGAP, SLCO5A1, RAB30, NEIL1, PIKFYVE, CIITA, GNB5, CDCA7L, RBM38, KBTBD8, ZNF439, SELL, TNFRSF14

Gene set: Trachea-b cell
b cell from trachea associated with CL_0000236 (Tabula Sapiens)
